Gene set: TAF4
Species: Homo sapiens
Database: Harmonizome dataset Pathway Commons Protein-Protein Interactions
Description: TAF4 RNA polymerase II, TATA box binding protein (TBP)-associated factor, 135kDa. Initiation of transcription by RNA polymerase II requires the activities of more than 70 polypeptides. The protein that coordinates these activities is transcription factor IID (TFIID), which binds to the core promoter to position the polymerase properly, serves as the scaffold for assembly of the remainder of the transcription complex, and acts as a channel for regulatory signals. TFIID is composed of the TATA-binding protein (TBP) and a group of evolutionarily conserved proteins known as TBP-associated factors or TAFs. TAFs may participate in basal transcription, serve as coactivators, function in promoter recognition or modify general transcription factors (GTFs) to facilitate complex assembly and transcription initiation. This gene encodes one of the larger subunits of TFIID that has been shown to potentiate transcriptional activation by retinoic acid, thyroid hormone and vitamin D3 receptors. In addition, this subunit interacts with the transcription factor CREB, which has a glutamine-rich activation domain, and binds to other proteins containing glutamine-rich regions. Aberrant binding to this subunit by proteins with expanded polyglutamine regions has been suggested as one of the pathogenetic mechanisms underlying a group of neurodegenerative disorders referred to as polyglutamine diseases. [provided by RefSeq, Jul 2008] (NCBI Entrez Gene Database, 6874)
Link: http://www.ncbi.nlm.nih.gov/gene/6874
Set type: interacting protein
Association: protein-protein associations from low-throughput or high-throughput protein-protein interaction data
Measurement: association by data aggregation

Genes (132):
- POLR2J (RNA polymerase II subunit J)
- MED8 (mediator complex subunit 8)
- TAF12 (TATA-box binding protein associated factor 12)
- TAF6 (TATA-box binding protein associated factor 6)
- EAF1 (ELL associated factor 1)
- MED28 (mediator complex subunit 28)
- POLR2L (RNA polymerase II, I and III subunit L)
- MED20 (mediator complex subunit 20)
- JUN (Jun proto-oncogene, AP-1 transcription factor subunit)
- UBC (ubiquitin C)
- MED14 (mediator complex subunit 14)
- E2F6 (E2F transcription factor 6)
- CDK19 (cyclin dependent kinase 19)
- TAF8 (TATA-box binding protein associated factor 8)
- PRPF31 (pre-mRNA processing factor 31)
- SENP3 (SUMO specific peptidase 3)
- BACC1 (BPTF associated chromatin complex component 1)
- MED9 (mediator complex subunit 9)
- TRRAP (transformation/transcription domain associated protein)
- MCRS1 (microspherule protein 1)
- INO80C (INO80 complex subunit C)
- ASH2L (ASH2 like, histone lysine methyltransferase complex subunit)
- H3-4 (H3.4 histone, cluster member)
- MED6 (mediator complex subunit 6)
- TAF5 (TATA-box binding protein associated factor 5)
- SUMO2 (small ubiquitin like modifier 2)
- ING2 (inhibitor of growth family member 2)
- ELL3 (elongation factor for RNA polymerase II 3)
- ELL (elongation factor for RNA polymerase II)
- SF3B3 (splicing factor 3b subunit 3)
- MED29 (mediator complex subunit 29)
- POLR2E (RNA polymerase II, I and III subunit E)
- TBPL1 (TATA-box binding protein like 1)
- TAF1 (TATA-box binding protein associated factor 1)
- EMD (emerin)
- MED15 (mediator complex subunit 15)
- ATF7 (activating transcription factor 7)
- POLR2K (RNA polymerase II, I and III subunit K)
- MED7 (mediator complex subunit 7)
- TAF6L (TATA-box binding protein associated factor 6 like)
- MGA (MAX dimerization protein MGA)
- MED13L (mediator complex subunit 13L)
- TAF9 (TATA-box binding protein associated factor 9)
- POLR2H (RNA polymerase II, I and III subunit H)
- KAT2A (lysine acetyltransferase 2A)
- MED25 (mediator complex subunit 25)
- RNF2 (ring finger protein 2)
- TAF3 (TATA-box binding protein associated factor 3)
- ING1 (inhibitor of growth family member 1)
- MED21 (mediator complex subunit 21)
- CBX3 (chromobox 3)
- TADA2A (transcriptional adaptor 2A)
- CREM (cAMP responsive element modulator)
- AFF1 (ALF transcription elongation factor 1)
- CREB1 (cAMP responsive element binding protein 1)
- FBXO6 (F-box protein 6)
- UHRF2 (ubiquitin like with PHD and ring finger domains 2)
- CHD8 (chromodomain helicase DNA binding protein 8)
- PHF8 (PHD finger protein 8)
- TAF4B (TATA-box binding protein associated factor 4b)
- MED17 (mediator complex subunit 17)
- TAF7 (TATA-box binding protein associated factor 7)
- MED19 (mediator complex subunit 19)
- TEX10 (testis expressed 10)
- TAF10 (TATA-box binding protein associated factor 10)
- MED4 (mediator complex subunit 4)
- ELL2 (elongation factor for RNA polymerase II 2)
- PELP1 (proline, glutamate and leucine rich protein 1)
- LAS1L (LAS1 like ribosome biogenesis factor)
- MED11 (mediator complex subunit 11)
- GTF2A2 (general transcription factor IIA subunit 2)
- SAP130 (Sin3A associated protein 130)
- CBX5 (chromobox 5)
- MED1 (mediator complex subunit 1)
- SUPT3H (SPT3 homolog, SAGA and STAGA complex component)
- MED23 (mediator complex subunit 23)
- MED10 (mediator complex subunit 10)
- ELAVL1 (ELAV like RNA binding protein 1)
- TAF11 (TATA-box binding protein associated factor 11)
- TAF1L (TATA-box binding protein associated factor 1 like)
- MED27 (mediator complex subunit 27)
- TAF9B (TATA-box binding protein associated factor 9b)
- HCFC1 (host cell factor C1)
- CREB3 (cAMP responsive element binding protein 3)
- MED26 (mediator complex subunit 26)
- LRRK2 (leucine rich repeat kinase 2)
- CDK8 (cyclin dependent kinase 8)
- TCF12 (transcription factor 12)
- POLR2D (RNA polymerase II subunit D)
- CHD1 (chromodomain helicase DNA binding protein 1)
- SP1 (Sp1 transcription factor)
- TAF2 (TATA-box binding protein associated factor 2)
- MED18 (mediator complex subunit 18)
- TAF15 (TATA-box binding protein associated factor 15)
- CREBZF (CREB/ATF bZIP transcription factor)
- RUVBL1 (RuvB like AAA ATPase 1)
- MED12 (mediator complex subunit 12)
- RUVBL2 (RuvB like AAA ATPase 2)
- CCNC (cyclin C)
- KAT8 (lysine acetyltransferase 8)
- KANSL1 (KAT8 regulatory NSL complex subunit 1)
- TBP (TATA-box binding protein)
- GTF2F2 (general transcription factor IIF subunit 2)
- CDK9 (cyclin dependent kinase 9)
- POLR2I (RNA polymerase II subunit I)
- KAT2B (lysine acetyltransferase 2B)
- NRF1 (nuclear respiratory factor 1)
- WDR5 (WD repeat domain 5)
- POLR2C (RNA polymerase II subunit C)
- POLR2F (RNA polymerase II, I and III subunit F)
- POLR2G (RNA polymerase II subunit G)
- CCNT1 (cyclin T1)
- BPTF (bromodomain PHD finger transcription factor)
- POLR2A (RNA polymerase II subunit A)
- MED16 (mediator complex subunit 16)
- KMT2A (lysine methyltransferase 2A)
- AHR (aryl hydrocarbon receptor)
- PHF20 (PHD finger protein 20)
- GTF2A1 (general transcription factor IIA subunit 1)
- MED31 (mediator complex subunit 31)
- EAF2 (ELL associated factor 2)
- HTT (huntingtin)
- KDM5A (lysine demethylase 5A)
- CCNT2 (cyclin T2)
- TAF1B (TATA-box binding protein associated factor, RNA polymerase I subunit B)
- TADA3 (transcriptional adaptor 3)
- RBBP5 (RB binding protein 5, histone lysine methyltransferase complex subunit)
- MED13 (mediator complex subunit 13)
- TCF3 (transcription factor 3)
- TAF5L (TATA-box binding protein associated factor 5 like)
- TAF13 (TATA-box binding protein associated factor 13)
- POLR2B (RNA polymerase II subunit B)
